GO term: rRNA 5'-end processing
Species: Escherichia coli K-12
Database: Gene Ontology annotations
Description: Any process involved in forming the mature 5' end of an rRNA molecule.
Identifier: GO:0000967
Synonyms: rRNA 5' end processing
Parent terms: is a RNA 5'-end processing; is a rRNA processing
Aspect: biological process
Evidence codes: IBA biological aspect of ancestor; IDA direct assay; IEA electronic annotation; IMP mutant phenotype

Genes annotated directly (3):
- yhbY (ribosome assembly factor YhbY): acts upstream of or within, IMP PMID:27732863 | involved in, IBA
- rne (ribonuclease E): acts upstream of or within, IMP PMID:10329633
- yqgF (ribonuclease H-like domain-containing nuclease): involved in, IDA PMID:25545592; IBA; IEA
